microRNA: cfa-miR-8802
Species: Canis lupus familiaris
Database: miRDB v6.0
Method: targets predicted by MirTarget, scored from 50 to 100; a score above 80 is most likely real

Predicted targets, score 80 to 90 (91):
- TBX20 (T-box transcription factor 20)
- TMBIM6 (transmembrane BAX inhibitor motif containing 6)
- MED14 (mediator complex subunit 14)
- SINHCAF (SIN3-HDAC complex associated factor)
- ESCO2 (establishment of sister chromatid cohesion N-acetyltransferase 2)
- YIPF4 (Yip1 domain family member 4)
- SYNPO2 (synaptopodin 2)
- VPS37A (VPS37A subunit of ESCRT-I)
- DLK1 (delta like non-canonical Notch ligand 1)
- ABCE1 (ATP binding cassette subfamily E member 1)
- TMEM135 (transmembrane protein 135)
- ACOT13 (acyl-CoA thioesterase 13)
- LRAT (lecithin retinol acyltransferase)
- BLTP3B (bridge-like lipid transfer protein family member 3B)
- KCTD8 (potassium channel tetramerization domain containing 8)
- ABRAXAS2 (abraxas 2, BRISC complex subunit)
- TIGD4 (tigger transposable element derived 4)
- ADCY10 (adenylate cyclase 10)
- CENPL (centromere protein L)
- PDE5A (phosphodiesterase 5A)
- ANK2 (ankyrin 2)
- TM9SF1 (transmembrane 9 superfamily member 1)
- CHL1 (cell adhesion molecule L1 like)
- ZDHHC5 (zDHHC palmitoyltransferase 5)
- SEZ6L (seizure related 6 homolog like)
- PRLR (prolactin receptor)
- ZFP1 (ZFP1 zinc finger protein)
- CREBBP (CREB binding protein)
- THSD7A (thrombospondin type 1 domain containing 7A)
- ICA1L (islet cell autoantigen 1 like)
- CILK1 (ciliogenesis associated kinase 1)
- LOC487177 (protocadherin beta-15)
- KIF5B (kinesin family member 5B)
- PRKAA2 (protein kinase AMP-activated catalytic subunit alpha 2)
- RANBP1 (RAN binding protein 1)
- ATAD2 (ATPase family AAA domain containing 2)
- PRRX1 (paired related homeobox 1)
- TMEM106B (transmembrane protein 106B)
- ONECUT2 (one cut homeobox 2)
- HMGCLL1 (3-hydroxy-3-methylglutaryl-CoA lyase like 1)
- TMEM174 (transmembrane protein 174)
- SNRPG (small nuclear ribonucleoprotein polypeptide G)
- ERC2 (ELKS/RAB6-interacting/CAST family member 2)
- BOLA3 (bolA family member 3)
- MED30 (mediator complex subunit 30)
- PTPRB (protein tyrosine phosphatase receptor type B)
- WDFY3 (WD repeat and FYVE domain containing 3)
- AGR2 (anterior gradient 2, protein disulphide isomerase family member)
- COL13A1 (collagen type XIII alpha 1 chain)
- CCP110 (centriolar coiled-coil protein 110)
- TRAK2 (trafficking kinesin protein 2)
- ZNF35 (zinc finger protein 35)
- TRAF6 (TNF receptor associated factor 6)
- MFHAS1 (multifunctional ROCO family signaling regulator 1)
- MPP7 (MAGUK p55 scaffold protein 7)
- TRIQK (triple QxxK/R motif containing)
- NFAT5 (nuclear factor of activated T cells 5)
- PDK1 (pyruvate dehydrogenase kinase 1)
- RPA1 (replication protein A1)
- KLHL5 (kelch like family member 5)
- JMJD1C (jumonji domain containing 1C)
- POU2F2 (POU class 2 homeobox 2)
- IQCK (IQ motif containing K)
- USP8 (ubiquitin specific peptidase 8)
- MOB1A (MOB kinase activator 1A)
- CHIC2 (cysteine rich hydrophobic domain 2)
- HNRNPUL2 (heterogeneous nuclear ribonucleoprotein U like 2)
- MTRES1 (mitochondrial transcription rescue factor 1)
- PHF6 (PHD finger protein 6)
- ORC3 (origin recognition complex subunit 3)
- DONSON (DNA replication fork stabilization factor DONSON)
- KCNJ3 (potassium inwardly rectifying channel subfamily J member 3)
- NUMB (NUMB endocytic adaptor protein)
- FRMPD4 (FERM and PDZ domain containing 4)
- GNS (glucosamine (N-acetyl)-6-sulfatase)
- EFR3A (EFR3 homolog A)
- LRRTM3 (leucine rich repeat transmembrane neuronal 3)
- LARP4 (La ribonucleoprotein 4)
- EED (embryonic ectoderm development)
- RBM7 (RNA binding motif protein 7)
- MMGT1 (membrane magnesium transporter 1)
- SRSF7 (serine and arginine rich splicing factor 7)
- ARIH1 (ariadne RBR E3 ubiquitin protein ligase 1)
- ATRNL1 (attractin like 1)
- RASSF8 (Ras association domain family member 8)
- DNAL1 (dynein axonemal light chain 1)
- DTD2 (D-aminoacyl-tRNA deacylase 2)
- FZD3 (frizzled class receptor 3)
- POLR1B (RNA polymerase I subunit B)
- NHSL1 (NHS like 1)
- SPATA17 (spermatogenesis associated 17)

Predicted targets, score 90 to 100 (46):
- APOBEC1 (apolipoprotein B mRNA editing enzyme catalytic subunit 1)
- B3GALT1 (beta-1,3-galactosyltransferase 1)
- CLDN8 (claudin 8)
- CRIM1 (cysteine rich transmembrane BMP regulator 1)
- CTTNBP2NL (CTTNBP2 N-terminal like)
- ERG (ETS transcription factor ERG)
- GARNL3 (GTPase activating Rap/RanGAP domain like 3)
- GBE1 (1,4-alpha-glucan branching enzyme 1)
- GMCL1 (germ cell-less 1, spermatogenesis associated)
- HS2ST1 (heparan sulfate 2-O-sulfotransferase 1)
- JARID2 (jumonji and AT-rich interaction domain containing 2)
- KLHL4 (kelch like family member 4)
- LMBRD1 (LMBR1 domain containing 1)
- LOC611538 (C-type lectin domain family 4 member E)
- LRRTM2 (leucine rich repeat transmembrane neuronal 2)
- MTX3 (metaxin 3)
- NCAM2 (neural cell adhesion molecule 2)
- NEK4 (NIMA related kinase 4)
- NVL (nuclear VCP like)
- OGT (O-linked N-acetylglucosamine (GlcNAc) transferase)
- OSBPL8 (oxysterol binding protein like 8)
- PAIP2 (poly(A) binding protein interacting protein 2)
- PAN2 (poly(A) specific ribonuclease subunit PAN2)
- PHACTR2 (phosphatase and actin regulator 2)
- PHRF1 (PHD and ring finger domains 1)
- PTPN4 (protein tyrosine phosphatase non-receptor type 4)
- PUM2 (pumilio RNA binding family member 2)
- RFLNB (refilin B)
- RGS19 (regulator of G protein signaling 19)
- SEC24A (SEC24 homolog A, COPII coat complex component)
- SERTM1 (serine rich and transmembrane domain containing 1)
- SH3BGRL (SH3 domain binding glutamate rich protein like)
- SLC24A2 (solute carrier family 24 member 2)
- SLC4A10 (solute carrier family 4 member 10)
- SLC9C2 (solute carrier family 9 member C2 (putative))
- SNX18 (sorting nexin 18)
- STARD3NL (STARD3 N-terminal like)
- STMN2 (stathmin 2)
- TCEAL8 (transcription elongation factor A like 8)
- TCF4 (transcription factor 4)
- TMEM278 (transmembrane protein 278)
- TMEM33 (transmembrane protein 33)
- TMTC1 (transmembrane O-mannosyltransferase targeting cadherins 1)
- TUBG1 (tubulin, gamma 1)
- ZC3H11D (zinc finger CCCH-type containing 11D)
- ZFHX3 (zinc finger homeobox 3)

Transcript models since retired from RefSeq, score 80 or more (204):
XM_005630168, XM_005623783, XM_005641707, XM_014119573, XM_014122319, XM_014115022, XM_005628587, XM_014119579, XM_862810, XM_005629935, XM_014111018, XM_005629360, XM_003431530, XM_014116680, XM_014116822, XM_014109006, XM_014109902, XM_014112829, XM_014118027, XM_005630829, XM_014122485, XM_014110768, XM_014116678, XM_005622071, XM_005637848,
XM_014110665, XM_014114045, XM_005620759, XM_005622240, XM_005621177, XM_014109043, XM_005632434, XM_014109007, XM_014114988, XM_005642387, XM_014108555, XM_014110864, XM_014106856, XM_014109009, XM_005636713, XM_005626107, XM_005639442, XM_014121426, XM_005627039, XM_005636120, XM_014112452, XM_005636574, XM_005628562, XM_005638112, XM_005621495,
XM_005623781, XM_014122316, XM_014120281, XM_005628960, XM_014120136, XM_003432014, XM_014121674, XM_005630434, XM_014111739, XM_014107455, XM_014110770, XM_014111017, XM_014107238, XM_535589, XM_014108711, XM_014114010, XM_014110784, XM_005642243, XM_003639531, XM_005627035, XM_005640796, XM_005620758, XM_014109904, XM_014109909, XM_014120505,
XM_014114592, XM_005637845, XM_005632436, XM_005627037, XM_005630432, XM_545600, XM_014112828, XM_541002, XM_537945, XM_005639321, XM_005620768, XM_014110867, XM_014112337, XM_005631964, XM_005640258, XM_535028, XM_005641708, XM_014117154, XM_014109005, XM_005636692, XM_005629168, XM_005622242, XM_005629356, XM_005618628, XM_003433743,
XM_533013, XM_544664, XM_014114047, XM_014116677, XM_005630329, XM_005628806, XM_005628957, XM_859725, XM_005629357, XM_014110769, XM_546261, XM_014118136, XM_014110602, XM_005621492, XM_005636119, XM_005635455, XM_014121500, XM_005627476, XM_005635454, XM_014122322, XM_005622241, XM_856735, XM_014121499, XM_005629173, XM_014114044,
XM_544207, XM_014117732, XM_014116042, XM_014121672, XM_005637186, XM_543825, XM_531667, XM_005641058, XM_005640271, XM_005637882, XM_005630865, XM_005637844, XM_014116040, XM_005623782, XM_005620337, XM_005627906, XM_014119576, XM_539937, XM_005635453, XM_005628959, XM_014114046, XM_014113234, XM_005623627, XM_014112351, XM_005627943,
XM_003435650, XM_547668, XM_014122321, XM_014119572, XM_014109008, XM_014109318, XM_005620767, XM_014122317, XM_005637843, XM_014122134, XM_014116823, XM_537432, XM_005637010, XM_014116679, XM_005629169, XM_005631906, XM_005625596, XM_014115882, XM_014119888, XM_014110767, XM_005627034, XM_005615697, XM_859741, XM_005638156, XM_005636714,
XM_005615687, XM_005635077, XM_005623784, XM_014119887, XM_005641706, XM_005627478, XM_014114043, XM_014107239, XM_014121675, XM_549199, XM_014109901, XM_005628956, XM_014122318, XM_014108662, XM_014120280, XM_014110568, XM_005631965, XM_014118118, XM_014118028, XM_535940, XM_014122121, XM_005634785, XM_014117153, XM_014109319, XM_014111016,
XM_014110929, XM_014110766, XM_014121673, XM_014118119
